Organism: Homo sapiens
Source: miEAA, miRPathDB Reactome mature

microRNAs (13):
hsa-miR-1233-5p, hsa-miR-152-3p, hsa-miR-186-5p, hsa-miR-1909-3p, hsa-miR-224-5p, hsa-miR-30c-5p, hsa-miR-3117-5p, hsa-miR-374a-3p, hsa-miR-582-5p, hsa-miR-6512-5p, hsa-miR-6716-5p, hsa-miR-6722-3p, hsa-miR-6778-5p

microRNA set: Sema3A PAK dependent Axon repulsion
